Organism: Homo sapiens
Source: Harmonizome dataset WikiPathways Pathways 2024
Set type: pathway
Association: protein-pathway associations from curated pathways
Measurement: association by literature curation

Genes (62):
- REST (RE1 silencing transcription factor)
- HES1 (hes family bHLH transcription factor 1)
- NFATC1 (nuclear factor of activated T cells 1)
- TSC1 (TSC complex subunit 1)
- AMPH (amphiphysin)
- CDK6 (cyclin dependent kinase 6)
- TSC2 (TSC complex subunit 2)
- FGF2 (fibroblast growth factor 2)
- CASP9 (caspase 9)
- PSENEN (presenilin enhancer, gamma-secretase subunit)
- NCSTN (nicastrin)
- HES5 (hes family bHLH transcription factor 5)
- TFDP3 (transcription factor Dp family member 3)
- NOTCH1 (notch receptor 1)
- TFAP4 (transcription factor AP-4)
- APH1A (aph-1A gamma-secretase subunit)
- DNER (delta/notch like EGF repeat containing)
- E2F5 (E2F transcription factor 5)
- H3-3A (H3.3 histone A)
- LIN37 (lin-37 DREAM MuvB core complex component)
- PSEN1 (presenilin 1)
- DLL1 (delta like canonical Notch ligand 1)
- CSNK1A1 (casein kinase 1 alpha 1)
- APP (amyloid beta precursor protein)
- GMNN (geminin DNA replication inhibitor)
- RBL2 (RB transcriptional corepressor like 2)
- DYRK1A (dual specificity tyrosine phosphorylation regulated kinase 1A)
- E2F4 (E2F transcription factor 4)
- HIP1 (huntingtin interacting protein 1)
- SMARCB1 (SWI/SNF related BAF chromatin remodeling complex subunit B1)
- RBL1 (RB transcriptional corepressor like 1)
- CRY2 (cryptochrome circadian regulator 2)
- EIF2B5 (eukaryotic translation initiation factor 2B subunit epsilon)
- SPRY2 (sprouty RTK signaling antagonist 2)
- MAPT (microtubule associated protein tau)
- GSK3B (glycogen synthase kinase 3 beta)
- CASP3 (caspase 3)
- TFDP2 (transcription factor Dp-2)
- NEUROG2 (neurogenin 2)
- DCAF7 (DDB1 and CUL4 associated factor 7)
- AKT1S1 (AKT1 substrate 1)
- LATS2 (large tumor suppressor kinase 2)
- CDK4 (cyclin dependent kinase 4)
- RPTOR (regulatory associated protein of MTOR complex 1)
- MLST8 (MTOR associated protein MLST8)
- CCND1 (cyclin D1)
- RBBP4 (RB binding protein 4, chromatin remodeling factor)
- CREB1 (cAMP responsive element binding protein 1)
- TFDP1 (transcription factor Dp-1)
- LIN52 (lin-52 DREAM MuvB core complex component)
- LIN54 (lin-54 DREAM MuvB core complex component)
- BACE1 (beta-secretase 1)
- RAD54L2 (RAD54 like 2)
- LIN9 (lin-9 DREAM MuvB core complex component)
- GLI1 (GLI family zinc finger 1)
- CDKN1B (cyclin dependent kinase inhibitor 1B)
- TP53 (tumor protein p53)
- DNM1 (dynamin 1)
- FOXO1 (forkhead box O1)
- DEPTOR (DEP domain containing MTOR interacting protein)
- SIRT1 (sirtuin 1)
- MTOR (mechanistic target of rapamycin kinase)

Set: DYRK1A involvement regarding cell proliferation in brain development
Link: https://www.wikipathways.org/pathways/WP5180.html
